Organism: Homo sapiens
Source: Enrichr library Cancer Cell Line Encyclopedia
Set type: genes highly expressed in a cancer cell line relative to other lines
Resource: https://portals.broadinstitute.org/ccle/home

Genes (221):
A1CF, ABHD13, ACTL6B, ACVR1C, ADCY1, ADH1C, ADORA2A, AFDN-DT, AGT, AGXT, ALB, AMER3, ANXA13, AOC3, APOH, ARHGAP5-AS1, ASCL1, ATP6V0A1, C17orf100, C5orf34, CALY, CCDC150, CDH12, CDH18, CDK5R2,
CFAP276, CFAP95, CHGA, CHGB, CHM, CIRBP-AS1, CLDN15, CNGA3, COA3, COLCA1, COX7B2, CPLX2, CRYBA2, CTNND2, DCDC1, DNAJC28, DNAJC3-DT, DOCK8-AS1, DRC7, EPCIP-AS1, ESCO1, F10, F7, FAM135B, FAM181B,
FBXO36, FFAR2, FGF12, FGF14, FGFR4, FLJ39080, FNDC5, FOXA2, FOXJ1, FSD1L, GABBR2, GABRB1, GABRB3, GABRR1, GALK1, GALNT13, GAS2, GATA4, GC, GCG, GLB1L3, GLRA3, GPS1, GRID2, GRIN3A,
GUCA2B, H4C8, HCN1, HEPACAM2, HOXA1, HPCA, HTR1D, IBSP, IHH, INSM1, INSM2, KCNB2, KCNH6, KCNH7, KIF19, KIRREL2, KLB, KRABD2, LHFPL4, LHX8, LIN7A, LINC00261, LINC00470, LINC01587, LOC100128191,
LOC100128288, LOC100288198, LOC100505683, LOC100505880, LOC100506075, LOC100506433, LOC100506851, LOC100506974, LOC100507218, LOC100507265, LOC100507278, LOC100507495, LOC100631378, LOC339290, LOC645212, LOC728613, LRAT, LRFN5, LRRC10B, LRRC43, LRTM3, MED31, MEP1A, MGC12916, MIA2,
MIR7-3HG, MLXIPL, MMP26, MORC1, MORN5, MSH4, MTERF4, MYO19, NAAA, NDNF, NEURL4, NEUROD1, NFASC, NKX2-2, NPFFR2, NPHS1, NPY, NXPH1, OR2B6, PAXBP1-AS1, PCDH17, PDE4C, PDK4, PGM5-AS1, PHF14,
PKHD1L1, PLCXD3, PLPPR1, PNMT, POU6F2, PPP3R2, PRLHR, PTPRN, RAB3C, RASD1, RASSF6, RCAN3, RFX6, RHBDD3, RIMBP2, RIMKLA, RIPPLY2, ROCK1, RPL10L, RPRM, RTL5, SC5D, SCAMP5, SCG2, SCG3,
SCGN, SCN3B, SEMA6A, SENP3, SERPINA10, SHC2, SLC29A4, SLC7A14, SLC7A2, SLCO1A2, SMOC1, SNAI3-AS1, SNRPD1, SRP68, STAG3L4, STK16, STUM, STX1A, STXBP5L, SVOP, SYT4, SYT7, TAL2, TEKT2, TEKT3,
TKTL1, TMED6, TMEFF2, TMEM176A, TMEM176B, TMEM198, TMEM51-AS1, TMEM74, TRIM9, TSIX, UGT2B15, UNC80, UNK, VSTM2L, VWA5B2, WDFY3-AS2, WFDC10A, XCL1, XK, ZC3HAV1L, ZNF560

Set: NCIH2066 LUNG
